manganese ion transmembrane transport
Candidozyma auris, Gene Ontology annotations

A process in which a manganese ion is transported from one side of a membrane to the other by means of some agent such as a transporter or pore.

Identifier: GO:0071421
Synonyms: manganese ion membrane transport; transmembrane manganese transport
Parent terms: is a manganese ion transport; is a monoatomic cation transmembrane transport
Aspect: biological process
Evidence codes: IEA electronic annotation

Genes annotated directly (2):
- B9J08_002199: acts upstream of or within, IEA
- PMR1 (Ca(2+)/Mn(2+)-transporting P-type ATPase PMR1): acts upstream of or within, IEA
